Organism: Gallus gallus
Source: Gene Ontology annotations
Aspect: biological process
Evidence codes: IEA electronic annotation

Genes annotated directly (2):
- CENPF (centromere protein F): involved in, IEA
- RAPGEF2 (Rap guanine nucleotide exchange factor 2): involved in, IEA

Further genes annotated to more specific terms (2):
- AQP1 (aquaporin 1)
- KDM2B (lysine demethylase 2B)

GO term: ventricular system development
The process whose specific outcome is the progression of the brain ventricular system over time, from its formation to the mature structure. The brain ventricular system consists of four communicating cavities within the brain that are continuous with the central canal of the spinal cord. These cavities include two lateral ventricles, the third ventricle and the fourth ventricle. Cerebrospinal fluid fills the ventricles and is produced by the choroid plexus.
Identifier: GO:0021591
Parent terms: is a system development; is a animal gross anatomical part developmental process; part of brain development
Child terms with annotated genes: fourth ventricle development (1); lateral ventricle development (2); third ventricle development (1)
